Leber congenital amaurosis 2
Xenopus laevis, Alliance of Genome Resources disease annotations

A Leber congenital amaurosis that is characterized by night blindness, some transient improvement in vision, and eventual progressive visual loss and has material basis in mutation in the RPE65 gene on chromosome 1.

Identifier: DOID:0110016
Synonyms: amaurosis congenita of Leber II; EARLY-ONSET RETINAL DYSTROPHY; LCA2; Leber congenital amaurosis type 2; Leber congenital amaurosis type II
Parent terms: is a autosomal recessive disease; is a Leber congenital amaurosis
Evidence codes: IEA electronic annotation

Associated genes (2):
- rpe65.L (retinal pigment epithelium-specific protein 65kDa L homeolog): implicated via orthology, IEA based on RPE65 (Hsa)
- rpe65.S (retinal pigment epithelium-specific protein 65kDa S homeolog): implicated via orthology, IEA based on RPE65 (Hsa)
